# pronucleus

Organism: Homo sapiens
Source: Harmonizome dataset GO Cellular Component Annotations 2023
Set type: cellular component
Association: gene-cellular component associations from curated gene annotations
Measurement: association by literature curation

The nucleus of either the ovum or the spermatozoon following fertilization. Thus, in the fertilized ovum, there are two pronuclei, one originating from the ovum, the other from the spermatozoon that brought about fertilization; they approach each other, but do not fuse until just before the first cleavage, when each pronucleus loses its membrane to release its contents. (Gene Ontology, GO_0045120)

Genes (4):
- TET3 (tet methylcytosine dioxygenase 3)
- STPG4 (sperm-tail PG-rich repeat containing 4)
- METTL23 (methyltransferase 23, arginine)
- DPPA3 (developmental pluripotency associated 3)

Link: http://amigo.geneontology.org/amigo/term/GO:0045120
